# inner mitochondrial membrane organization (GO:0007007)

Organism: Danio rerio
Source: FishEnrichr library GO Biological Process 2018
Set type: genes annotated to a Gene Ontology biological process

Genes (17):
- chchd6a (coiled-coil-helix-coiled-coil-helix domain containing 6a)
- si:dkey-82o10
- timm10 (translocase of inner mitochondrial membrane 10 homolog (yeast))
- timm13 (translocase of inner mitochondrial membrane 13 homolog (yeast))
- tmem11 (transmembrane protein 11)
- timm22 (translocase of inner mitochondrial membrane 22 homolog (yeast))
- dnajc11a (DnaJ heat shock protein family (Hsp40) member C11a)
- samm50 (SAMM50 sorting and assembly machinery component)
- romo1 (reactive oxygen species modulator 1)
- samm50l (sorting and assembly machinery component 50 homolog, like)
- afg3l2 (AFG3 like matrix AAA peptidase subunit 2)
- si:ch1073-174d20
- agk (acylglycerol kinase)
- si:dkey-78l4
- uqcc3 (ubiquinol-cytochrome c reductase complex assembly factor 3)
- timm29 (translocase of inner mitochondrial membrane 29)
- tafazzin (tafazzin, phospholipid-lysophospholipid transacylase)
